Disease: ankylosing spondylitis
Species: Homo sapiens
Database: Alliance of Genome Resources disease annotations
Description: An arthritis that results in inflammation in the joints of the spine and pelvis. The disease has symptom pain, has symptom stiffness in the spine, has symptom stiffness in the neck, has symptom stiffness in the hips, has symptom stiffness in the jaw and has symptom stiffness in the rib cage.
Identifier: DOID:7147
Synonyms: ankylosing spondylarthritides; ankylosing spondylarthritis; ankylosing spondyloarthritides; ankylosing spondyloarthritis; Bechterew's disease; Bechterew Disease
Parent terms: is a autoimmune disease of musculoskeletal system; is a ankylosis; is a primary immunodeficiency disease; is a spondylitis; is a arthritis
Child terms with annotated genes: ankylosing spondylitis 1 (1)
Evidence codes: IAGP association of genotype and phenotype; IDA direct assay; IEP expression pattern; IMP mutant phenotype

Associated genes (29):
- FCGR3A (Fc gamma receptor IIIa): marker, IEP PMID:8453794
- ACE (angiotensin I converting enzyme): implicated, IAGP PMID:22876137
- HLA-DRB1 (major histocompatibility complex, class II, DR beta 1): implicated, IAGP PMID:19565552
- ANO6 (anoctamin 6): implicated, IAGP PMID:23308121
- KDM5A (lysine demethylase 5A): implicated, IAGP PMID:24069348
- HLA-DQA1 (major histocompatibility complex, class II, DQ alpha 1): implicated, IAGP PMID:19565552
- HLA-B (major histocompatibility complex, class I, B): implicated, IAGP PMID:8733445
- TLR5 (toll like receptor 5): marker, IEP PMID:20952467
- IL17A (interleukin 17A): implicated, IMP PMID:24035250
- VIP (vasoactive intestinal peptide): marker, IEP PMID:20340024
- JAK2 (Janus kinase 2): implicated, IAGP PMID:20627814
- HLA-DQB1 (major histocompatibility complex, class II, DQ beta 1): implicated, IAGP PMID:19565552
- TLR4 (toll like receptor 4): marker, IEP PMID:20952467
- CYP1A1 (cytochrome P450 family 1 subfamily A member 1): implicated, IAGP PMID:12880680
- IL23R (interleukin 23 receptor): implicated, IAGP PMID:19522770
- ADIPOQ (adiponectin, C1Q and collagen domain containing): marker, IEP PMID:21122270
- IL6 (interleukin 6): marker, IEP PMID:26339141
- IRAK1 (interleukin 1 receptor associated kinase 1): implicated, IAGP PMID:20500689
- PTGER4 (prostaglandin E receptor 4): implicated, IAGP PMID:21743469
- THBD (thrombomodulin): marker, IEP PMID:21556780
- TNFRSF1B (TNF receptor superfamily member 1B): implicated, IDA PMID:21317434
- TAP1 (transporter 1, ATP binding cassette subfamily B member): implicated, IAGP PMID:19480848
- MTHFR (methylenetetrahydrofolate reductase): implicated, IAGP PMID:25060515
- PSMB9 (proteasome 20S subunit beta 9): implicated, IAGP PMID:22034108
- TAP2 (transporter 2, ATP binding cassette subfamily B member): implicated, IAGP PMID:19480848
- IGFBP3 (insulin like growth factor binding protein 3): marker, IEP PMID:9851264
- PGF (placental growth factor): marker, IEP PMID:21873332
- ASPN (asporin): implicated, IAGP PMID:20144272
- CRP (C-reactive protein): marker, IEP PMID:6605119; IEP PMID:22422197

Shown not to apply (2):
- HLA-B : not implicated, IAGP PMID:21927904
- IL23R : not implicated, IAGP PMID:19877036
